Gene list: BL5906 (NFRKB)
Species: Homo sapiens
Database: Harmonizome dataset NURSA Protein Complexes
Set type: protein complex
Association: protein-protein complex associations by identification of protein in complex recovered using IP-MS
Measurement: protein complex by immuno-precipitation followed by mass spectrometry

Genes (348):
HNRNPA1, DYNC1LI1, ZNF638, NOP2, HNRNPAB, KIF23, HERC1, NYNRIN, CHTOP, PTBP1, SLX4, PLOD3, RPS8, LAS1L, WDR5, NSD2, RAVER1, EIF4A2, RPS6, TBL3, CNOT1, SF3B3, H1-1, DHX9, EXOSC3,
TCOF1, TUBA4A, HNRNPR, H2AC8, HSPA9, MAGED2, EIF4A3, PRPF40A, RBM39, SMARCA2, TAF6, KIFC1, MSH6, HSPD1, MTA2, RFC2, HNRNPF, RPL21, SRRM1, NAT10, H2BC10, ARHGEF2, S100A10, DDX17, SETD1A,
SNRPA, H4C16, GTF3C3, BRD2, NUCLEOLIN, GLYR1, INO80B, HSPB1, EBNA1BP2, NOP56, SEPTIN7, VIRMA, SF3A3, RPL13, ARID2, RPLP2, ASAP1, TPR, RPL7, POLR1A, ENO1, HSPA8, DKC1, PRRC2A, EXOSC10,
TBL1XR1, TFPT, TOP1MT, BRD4, PCBP1, TUBAL3, FOXK1, ZFP42, TUBB3, MVP, ELOC, TOP2B, SMARCC2, H1-3, U2AF2, KNOP1, KPNA2, ACTR8, ESRP2, AHNAK2, TERF2, KARS1, TUBA3E, RPLP1, RPL10,
PARP1, TAF10, RPS3A, ELOA, SNRPA1, PPIA, NOLC1, TUBA1B, ZNF326, INO80D, RPS27A, RBM15, NFRKB, NUP153, LCORL, SEPTIN2, UCHL5, AIMP1, SNRPE, FIS1, WDR82, SMARCC1, KLF5, POLR1C, U2SURP,
EPPK1, DDX50, GNL3L, RPL6, PWWP2B, RAD18, RBMXL1, RUVBL2, RFC5, RPL11, CHERP, SF3B2, JMJD6, DDB1, ANLN, FBL, EXOSC8, RBBP4, DHX33, HSPA6, HSPG2, FIP1L1, TPX2, RPL10A, VIM,
RPS18, HDAC1, SNTA1, RPA1, COIL, GTF3C2, TOX3, CDC5L, EEF1G, RPL7A, HSPA5, RBM25, EEF1A1, RFC3, IL2RB, SP1, PHF8, RACGAP1, SMARCD1, POLR2E, RBM17, RBM28, WDR3, DDX21, CCT5,
RPL29, DMXL1, SMARCA4, TAF9, ZNF106, ZNF592, NUMA1, CKAP5, TARDBP, SNRPF, WDR36, MRE11, FNDC11, ZMYND8, RPRD2, SAFB, TUBB4B, INO80C, NSD3, DNM2, RPS14, DDX5, WTAP, RBM14, H1-10,
HNRNPK, RPL27, TOP2A, SIPA1, TOP1, INO80, SERPING1, NACC1, HEATR5A, ACTR5, SCYL2, MKI67, CIZ1, EP400, PKP3, RARS1, RCOR1, NOP10, RPS3, ACTC1, CCNT1, HNRNPA3, TERF2IP, CALML5, ZNF687,
MTBP, GAPDH, MDC1, GAR1, LARS1, SMARCA5, KPNB1, TP53BP1, DIDO1, RPL8, MED23, HNRNPU, CDK9, MCRS1, SYMPK, MATR3, RPS13, RPLP0, PCBP2, HSPA1L, RPS11, PML, U2AF1, HDAC2, TUBB,
TRIP13, SNU13, BRIX1, SNRPD2, EIF4A1, PCMT1, NHP2, MYBBP1A, COPZ1, HNRNPA2B1, RPS4X, RPL9, IARS1, SEPTIN9, LUC7L2, RPL23A, PWP2, YY2, ACTL6A, PRB4, INO80E, PRKDC, SKP1, RUVBL1, SNRPN,
RRP1B, EXOSC6, SQSTM1, PPP1R10, RPL35, DSG1, PNO1, POLR1G, LMNA, MTREX, NPM1, XRCC6, KIF2C, HNRNPH2, NCOA5, DDX52, RFC1, SYDE1, RPS2, SRP14, SLTM, PATL1, RBM4, ALYREF, ANXA2,
NONO, C4B, HNRNPH1, ZNF66, PUF60, HNRNPH3, RFC4, INTS9, H2AC18, RIF1, RPL12, ACTB, RAB1B, EEF1D, HSPA1B, INTS7, DSP, YWHAG, DDX24, SRP72, CDYL, TRIM28, YY1, SAFB2, UBTF,
ALDH3B1, SF3B1, NOP58, CCT2, HNRNPC, POLR2A, POLR2H, HSP90AB1, RPL19, SACK1H, FLNA, HNRNPM, KRI1, ATAD5, PBRM1, DHX15, EHMT2, POLDIP3, RPL15, BRD9, GTF2I, TRRAP, HCFC1
